# ribophagy

Organism: Bos taurus
Source: Gene Ontology annotations
Aspect: biological process
Evidence codes: IBA biological aspect of ancestor

The selective degradation of mature ribosomes by macroautophagy.

Genes annotated directly (1):
- RB1CC1 (RB1 inducible coiled-coil 1): involved in, IBA

Identifier: GO:0034517
Parent terms: is a macroautophagy
